Gene set: anal atresia
Species: Homo sapiens
Database: Harmonizome dataset HPO Gene-Disease Associations
Link: http://compbio.charite.de/hpoweb/showterm?id=HP:0002023
Set type: phenotype
Association: gene-phenotype associations by mapping disease genes to disease phenotypes
Measurement: association by data aggregation

Genes (39):
- MID1 (midline 1)
- UBR1 (ubiquitin protein ligase E3 component n-recognin 1)
- TBX3 (T-box transcription factor 3)
- PIGO (phosphatidylinositol glycan anchor biosynthesis class O)
- SALL1 (spalt like transcription factor 1)
- NAA10 (N-alpha-acetyltransferase 10, NatA catalytic subunit)
- MNX1 (motor neuron and pancreas homeobox 1)
- PQBP1 (polyglutamine binding protein 1)
- KIF7 (kinesin family member 7)
- MKKS (MKKS centrosomal shuttling protein)
- BRCA2 (BRCA2 DNA repair associated)
- NBN (nibrin)
- RECQL4 (RecQ like helicase 4)
- MED12 (mediator complex subunit 12)
- CHD7 (chromodomain helicase DNA binding protein 7)
- GATA1 (GATA binding protein 1)
- TWIST2 (twist family bHLH transcription factor 2)
- SEMA3E (semaphorin 3E)
- KMT2D (lysine methyltransferase 2D)
- PRSS1 (serine protease 1)
- PITX2 (paired like homeodomain 2)
- DYNC2H1 (dynein cytoplasmic 2 heavy chain 1)
- PIGN (phosphatidylinositol glycan anchor biosynthesis class N)
- PTEN (phosphatase and tensin homolog)
- GLI3 (GLI family zinc finger 3)
- CHRM3 (cholinergic receptor muscarinic 3)
- DPYS (dihydropyrimidinase)
- MKS1 (MKS transition zone complex subunit 1)
- RAD51C (RAD51 paralog C)
- HCCS (holocytochrome c synthase)
- WNT3 (Wnt family member 3)
- POMT1 (protein O-mannosyltransferase 1)
- SALL4 (spalt like transcription factor 4)
- AMER1 (APC membrane recruitment protein 1)
- UPB1 (beta-ureidopropionase 1)
- WASHC5 (WASH complex subunit 5)
- HOXD13 (homeobox D13)
- DCHS1 (dachsous cadherin-related 1)
- ZIC3 (Zic family zinc finger 3)
